Streptococcus canis: curated Gene Ontology annotations
Source: UniProt-GOA
Evidence codes: ISS sequence or structural similarity

extracellular region (cellular component, GO:0005576)
- slo (Streptolysin O): located in, ISS

host cell plasma membrane (cellular component, GO:0020002)
- slo: located in, ISS

superoxide dismutase activity (molecular function, GO:0004784)
- sodA (Superoxide dismutase [Mn/Fe]): enables, ISS
